Organism: Mus musculus
Source: Rat Genome Database disease ontology annotations
Evidence codes: IAGP association of genotype and phenotype; ISO sequence orthology

Genes annotated directly (1):
- Papss2 (3'-phosphoadenosine 5'-phosphosulfate synthase 2): IAGP from MouseDO; ISO from OMIM; ISO from ClinVar PMID:22791835

Disease: spondyloepimetaphyseal dysplasia, Pakistani type
A spondyloepimetaphyseal dysplasia that is characterized by short stature, short and bowed lower limbs, mild brachydactyly, kyphoscoliosis, abnormal gait, enlarged knee joints, precocious osteoarthropathy, and normal intelligence.
Identifier: DOID:0050812
Synonyms: BCYM4; brachyolmia type 4 with mild epiphyseal and metaphyseal changes; PAPSS2-RELATED CONDITION; SEMD, Pakistani type; spondylodysplasia and premature pubarche; SPONDYLOEPIMETAPHYSEAL DYSPLASIA, PAPSS2 TYPE
Parent terms: is a autosomal recessive disease; is a spondyloepimetaphyseal dysplasia; is a Growth Disorders; is a Precocious Puberty
